SNTA1 (Homo sapiens): relations recorded in curated interaction databases

SNTA1 interacts with ABCA1 (IntAct/HPRD) [PMID 14722086, 16192269]; ABCC4 (BioGRID) [PMID 18045536]; ACTA2 (HPRD) [PMID 9512352]; ADAMTS6 (BioGRID) [PMID 15123239]; ADGRB1 (BioGRID) [PMID 23782696]; ADGRB2 (BioGRID) [PMID 15123239]; ADGRB3 (BioGRID) [PMID 15123239]; ADH5 (BioGRID) [PMID 15123239]; ADRA1D (IntAct/BioGRID/HPRD) [PMID 15123239, 16533813, 18468998, 26617989, 27382054]; ADRA2A (BioGRID) [PMID 15123239]; ADRB1 (BioGRID) [PMID 15123239]; AGTR2 (BioGRID) [PMID 15123239]; AQP4 (HPRD) [PMID 11717465]; ATP2B1 (BioGRID) [PMID 16735509]; ATP2B2 (BioGRID) [PMID 15123239]; ATP2B4 (BioGRID) [PMID 16735509]; ATP6V0B (BioGRID) [PMID 15123239]; C3AR1 (BioGRID) [PMID 15123239]; CALM1 (HPRD) [PMID 9512352]; CALM2 (HPRD) [PMID 9512352]; CALM3 (HPRD) [PMID 9512352]; CD3E (BioGRID) [PMID 15123239]; CFAP69 (BioGRID) [PMID 33961781]; CNKSR2 (HPRD) [PMID 16637659]; COPB1 (BioGRID) [PMID 15123239].
SNTA1 interacts with CTNNAL1 (IntAct) [PMID 21115837]; CYSLTR2 (IntAct) [PMID 29144123, 30126976]; DAG1 (HPRD) [PMID 11717465]; DGKZ (BioGRID/HPRD) [PMID 11352924]; DMD (IntAct/BioGRID/HPRD) [PMID 7890602, 8576247, 9356463, 9412493, 10747910, 11717465 and 3 more]; DTNA (IntAct/BioGRID/HPRD) [PMID 9356463, 10747910, 12206805, 14623885, 18468998]; DTNB (BioGRID/HPRD) [PMID 10747910, 14623885, 33961781]; ENTREP3 (BioGRID) [PMID 15123239]; F8A1 (BioGRID) [PMID 15123239]; F8A2 (BioGRID) [PMID 15123239]; F8A3 (BioGRID) [PMID 15123239]; FABP1 (BioGRID) [PMID 15123239]; FRMPD4 (IntAct) [PMID 29144123, 30126976]; GDA (BioGRID) [PMID 15123239]; GLS (BioGRID/HPRD) [PMID 11163757]; GLS2 (BioGRID/HPRD) [PMID 11163757, 15123239]; GNAT3 (IntAct/BioGRID) [PMID 18468998]; GOLGA2 (BioGRID) [PMID 15123239]; GRB2 (BioGRID/HPRD) [PMID 11278583, 11551227]; GUCY1A2 (IntAct/BioGRID) [PMID 15123239, 29144123, 30126976]; HMG20A (IntAct/BioGRID) [PMID 28514442, 33961781]; HTR2B (BioGRID) [PMID 15123239]; HTR2C (BioGRID) [PMID 15123239]; IL2RA (BioGRID) [PMID 15123239]; IL9 (BioGRID) [PMID 15123239].
SNTA1 interacts with INSYN1 (BioGRID) [PMID 33961781]; ITGB5 (BioGRID) [PMID 15123239]; KCNA4 (BioGRID/HPRD) [PMID 15123239, 16637659]; KCNA5 (BioGRID) [PMID 15123239]; KCNJ10 (BioGRID) [PMID 15123239]; KCNJ12 (BioGRID/HPRD) [PMID 15024025]; KCNJ15 (BioGRID) [PMID 15123239]; KCNJ4 (BioGRID) [PMID 15024025, 15123239]; KCNJ6 (IntAct/BioGRID) [PMID 10373412, 11087996]; KCNK3 (IntAct) [PMID 36012204]; KIF1B (HPRD) [PMID 16637659]; LMO1 (BioGRID) [PMID 15123239]; MAGEE1 (BioGRID/HPRD) [PMID 14623885]; MAP4 (BioGRID) [PMID 15123239]; MAPK12 (BioGRID/HPRD) [PMID 10212242]; MAS1 (BioGRID) [PMID 15123239]; MAST1 (HPRD) [PMID 10404183]; MCM7 (BioGRID) [PMID 15123239]; MED8 (IntAct/HPRD) [PMID 16169070]; MLC1 (BioGRID) [PMID 19931615]; MTMR2 (BioGRID) [PMID 15123239]; NAT1 (BioGRID) [PMID 15123239]; NDEL1 (IntAct/BioGRID) [PMID 28514442, 33961781]; NEB (IntAct/BioGRID) [PMID 18468998]; NMU (BioGRID) [PMID 15123239].
SNTA1 interacts with NOS1 (BioGRID/HPRD) [PMID 9412493, 11747091, 33961781]; OLFM3 (BioGRID) [PMID 15123239]; PFN2 (BioGRID) [PMID 15123239]; PLCB3 (IntAct/BioGRID) [PMID 18468998]; PLEKHA2 (BioGRID) [PMID 19786618, 33961781]; PRLHR (BioGRID) [PMID 15123239]; PRNP (BioGRID) [PMID 11032878]; PSKH1 (BioGRID) [PMID 15123239]; PTGDR (IntAct) [PMID 29144123, 30126976]; RGS11 (IntAct/BioGRID) [PMID 18468998]; RPS6KA1 (BioGRID) [PMID 30726710]; RYR2 (IntAct/BioGRID) [PMID 18468998]; SCN1A (BioGRID) [PMID 9412493]; SCN4A (BioGRID/HPRD) [PMID 9412493, 15123239]; SCN5A (IntAct/DIP/BioGRID/HPRD) [PMID 9412493, 18591664]; SCRIB (IntAct) [PMID 26617989]; SCTR (BioGRID) [PMID 15123239]; SLC16A7 (IntAct/BioGRID) [PMID 15123239, 29144123, 30126976]; SLC1A7 (BioGRID) [PMID 15123239]; SLC2A3 (BioGRID) [PMID 15123239]; SLC34A3 (IntAct/BioGRID) [PMID 18468998]; SLC6A3 (BioGRID) [PMID 15123239]; SNTB2 (BioGRID) [PMID 33961781]; SNTG1 (BioGRID) [PMID 33961781]; SNTG2 (IntAct/BioGRID) [PMID 28514442, 33961781].
SNTA1 interacts with SPZ1 (IntAct/BioGRID) [PMID 26186194, 28514442]; SSTR1 (BioGRID) [PMID 15123239]; STAM (IntAct/BioGRID) [PMID 18468998]; TAGAP (BioGRID) [PMID 33961781]; TFAP2A (IntAct) [PMID 24835590]; TGFA (BioGRID/HPRD) [PMID 10230395, 15123239]; TIAM1 (IntAct) [PMID 35914814]; TLX3 (BioGRID) [PMID 15123239]; TNS2 (BioGRID) [PMID 27432908, 28675297]; TRA (BioGRID) [PMID 15123239]; TRIM67 (BioGRID) [PMID 36215168]; UBE2V2 (IntAct) [PMID 19549727]; UTRN (IntAct/DIP/BioGRID/HPRD) [PMID 8576247, 18468998, 35271311]; WWTR1 (IntAct) [PMID 29144123, 30126976]; XRCC6 (IntAct/BioGRID/HPRD) [PMID 16169070].
SNTA1 is in a complex with DAG1 (IntAct) [PMID 14681455, 19899002, 29068540]; DMD (IntAct) [PMID 14681455, 19899002, 29068540]; DTNA (IntAct) [PMID 14681455, 19899002, 29068540]; DTNB (IntAct) [PMID 14681455, 19899002, 29068540]; SGCA (IntAct) [PMID 14681455, 19899002, 29068540]; SGCB (IntAct) [PMID 14681455, 19899002, 29068540]; SGCD (IntAct) [PMID 14681455, 19899002, 29068540]; SGCE (IntAct) [PMID 14681455, 19899002, 29068540]; SGCG (IntAct) [PMID 14681455, 19899002, 29068540]; SGCZ (IntAct) [PMID 14681455, 19899002, 29068540]; SNTB1 (IntAct) [PMID 14681455, 19899002, 29068540]; SNTG1 (IntAct) [PMID 14681455, 19899002, 29068540]; SSPN (IntAct) [PMID 14681455, 19899002, 29068540]; UTRN (IntAct) [PMID 14681455, 19899002, 29068540].